# ATF7 (activating transcription factor 7)

Organism: Homo sapiens
Source: ChEA3 tissue library, muscle
Content: genes co-expressed with the factor in samples of this tissue

Co-expressed genes (300):
RP11-274B21.2, PIK3R6, SHISA6, RP11-384K6.6, R3HDM2, NR2E3, KIF28P, CAPN3, RP11-795F19.5, RP11-166N6.3, GLUD1P3, NFATC3, CELF6, TRDC, TIRAP, RP11-106M3.2, ZFP92, MUC22, PRSS51, ACR, SASH3, EIF4ENIF1, KIAA0040, RP11-248C1.3, YTHDF3,
RP11-236F9.2, SIGLEC6, RNF186, PDPR, RP11-496H1.1, RP11-96C23.11, RP11-303G3.6, RNASE2, SPDYE18, PAIP2, RP11-505K9.4, RNASE7, RP11-1223D19.2, RP11-848G14.2, AC027682.1, RP11-15B24.3, GPR146, RP5-937E21.8, RP11-433C9.3, XX-FW81066F1.2, CSPG4P3Y, GJB4, RP11-69H7.2, SIGLEC22P, MS4A15,
VPS11, RP11-73B2.6, RP11-1221G12.2, OR8T1P, PDZK1P1, CSPG4P4Y, MRPL35P3, GOLGA8M, HCG27, GS1-600G8.4, UOX, REG3A, GLUD1P6, PCBP2, CYP4A26P, CEACAM20, RP11-553K23.2, TMEM247, DCP1A, HSFY2, IGHE, RP11-343C2.7, KRTAP5-2, PPP1R2P1, MT1X,
LMAN1L, AC025263.3, RP11-382B18.5, TDH, SAA2-SAA4, CTD-2285G11.1, GIMD1, HLA-DRB6, AGAP10P, ALDH3B2, AC144568.4, C3orf85, PGBD4P3, RP11-50E11.2, OR5BT1P, PARP4P3, ANTXRLP1, CPLX3, OR7E101P, PSPC1P1, RP11-192N10.2, TSSK1A, ANKRD62P1, TMEM61, RP11-343C2.9,
RP11-402G3.5, SFTA2, AC004381.8, POLDIP2, DEFB109B, XXBAC-BPG181B23.6, RP11-157L3.6, CSPG4P5, TEX21P, PCBP1, RP11-403P17.5, GFOD3P, LILRA3, RP11-322N21.2, FAM187B2P, C11orf97, ENPP7P3, FAM25A, RP11-131M6.1, PFN1P3, AC009120.3, CYP4F2, PRSS2, RP11-322E11.6, TRIM26BP,
GS1-259H13.13, CTC-479C5.6, SRD5A2, OR5BK1P, FAM25BP, RP11-369J21.13, RP4-614O4.11, RP11-508N22.9, ANTXRL, CTD-2313N18.7, CLEC20A, RP3-465N24.5, SNX18P26, AGAP13P, PFN1P4, RP11-108M9.5, RP11-586K12.13, NME2P1, AC005255.5, IMPA1P1, RP11-403I13.4, ATXN3L, DEFB131A, DEFB109D, AL365273.1,
RP11-440I14.4, RP11-213G2.1, RP11-1223D19.1, RP11-204M4.2, TCL1B, BP-2171C21.2, AP002884.2, RP11-574E24.3, HSD3B1, OR5H5P, WHR1B, RP11-746M1.2, GRIFIN, RP11-119D9.4, AC090958.5, PPP1R2, RP11-746M1.8, PPP1R2P2, PDPK2P, XXBAC-BPG32J3.20, HCG22, OOSP1, RP11-141C7.5, MIPEPP3, NPM1P23,
RAB44, CCDC196, RP11-741G21.1, RP11-702H23.2, RP11-262H14.11, AC005779.2, RP11-274B21.13, PTCHD3P1, RP11-6L6.2, KCNE2, RNY4P13, LMO7DN, PPP1R2P6, CYP4F29P, RP11-96L14.7, RP11-885B4.2, LINC00674, AC003958.1, KRT41P, RNASE3, RPS21P4, OR4A40P, TRGV4, CYP2G1P, CYP4F25P,
MGAM2, FRG2KP, RP11-84A14.6, SMIM2, RP11-1277A3.2, RNF2P1, RP11-77K12.5, CD99P1, TMEM265, GCSHP3, AK1, TMEM238L, RP11-81A22.5, IFITM4P, SMAD1, AC131097.4, RP11-104G3.2, RP11-474N8.9, LINC00431, RP11-697N18.3, ACMSD, ENPP7P2, MRLN, SULT1A4, C3orf86P,
FCGR1A, CALHM6, KIZ, SPINK7, SPTLC1P1, TEX12, AGAP4, PGA5, ZNF337, RP4-803A2.2, TPTE2P3, LA16C-306E5.2, RP11-686G8.1, NRN1L, GRAMD4P2, MOXD2P, EEF1DP2, LY6D, SNX18P2, RP11-403I13.9, AGAP5, CSH2, TRGV2, LGALS9, ESRRAP2,
ATE1OSP, PTMAP4, RPSAP41, AC090774.2, NUP210P3, RP11-294C11.9, ABHD16A, RAB40AL, TRGV3, RP11-402G3.3, RP11-113K21.3, RP11-407P15.1, RP11-23J9.7, PDPK1, RP11-335G20.7, MISFA, AC093063.2, GPAA1P2, OR6E1P, ULK4P2, UBE2Q2P6, SAA2, ACSM4, NAA60, SULT1A3,
RP11-529I21.2, SAA1, DPPA2P4, KRT18P12, ALPP, PKD1L3, FAM238A, OR4N2, RP5-1173I20.1, ALX3, FAM74A3, ALPI, DRC11L, AC018804.6, RP11-55J15.2, RP11-475I24.9, RP11-182J1.14, AP000347.4, AGO2, ENPP7P4, RP11-141C7.2, RP11-294C11.11, ACOT6, LINC02881, CTC-459F4.6
